# NONHSAG022430

Organism: Homo sapiens
Source: miEAA, NPInter mature

microRNAs (10):
hsa-miR-429, hsa-miR-374c-5p, hsa-miR-497-3p, hsa-miR-15b-5p, hsa-miR-503-3p, hsa-miR-195-3p, hsa-miR-409-5p, hsa-miR-424-5p, hsa-miR-655-3p, hsa-miR-16-1-3p
